THAP9 (THAP domain containing 9)
Homo sapiens, ChEA3 tissue library, other lower GI

Content: genes co-expressed with the factor in samples of this tissue

Co-expressed genes (300):
IFT70A, ANKRD18EP, KLRA1P, ZNF564, ZNF137P, WDR89, IFT70B, ZNF256, OBI1, RNF2, PGGT1B, TLCD4-RWDD3, ZNF614, MOSMO, TEX21P, ZNF845, ROCK1, B4GALT6, C2orf69, MTERF1, SPIN4, OSGEPL1, CTB-16J4.1, ZNF702P, PLGLB1,
RP5-1173I20.1, ZNF404, C21orf91, OR2C3, VDAC1P8, RCAN3, RP11-160C18.2, CHRFAM7A, ZNF468, UTS2B, LL22NC03-80A10.6, DPY19L4, METTL15, ZNF883, ALG10, ALG1L2, RP11-204M4.2, ZNF718, RAB28P5, ZNF761, ERLEC1P1, CREB1, TAF1A, DONSON, IMPA1,
HDX, LNX1, JKAMP, ORC3, BMS1P10, RP11-814E24.3, ZNF569, ARK2N, ROCK1P1, TMF1, GNPNAT1, FBXL13, LDHAL6FP, HYCC2, C5orf34, ZNF322, MRPS31, GNRHR, ANKRD6, LRRC37A6P, NSUN3, ZNF816, ZNF345, CTDSPL2, CTD-2104P17.1,
SMURF2, CCSAP, NBEAP3, TMEM167A, ZNF699, ERI2, DENND6A, SNX16, AASDHPPT, ERCC8, ZNF550, XX-CR54.1, CTD-2062F14.2, TPTE2P2, ZNF286B, RP11-335G20.7, CUL5, ZNF529, RP11-504P24.3, TMEM260, ZNF887P, CTD-2083E4.5, RAB40A, GUSBP1, BCLAF3,
BEND3P1, ZNF816-ZNF321P, ZNF23, ZNF518A, GLUD1P3, RMDN2, ZFP90, BMS1P22, CSNK1A1P1, TMOD3, C3orf38, SAXO2, WRN, UBE2Q2, RP11-266K4.1, RAB11FIP2, CFAP47, GRPEL2, RP11-1023L17.1, ZNF140, SEC22B, RP11-481A20.10, ZNF525, KLRC4-KLRK1, DPY19L2P2,
RP11-496H1.1, ZC3H12B, ABC14-864958H18.2, RFESD, ALG10B, THUMPD3, SEPTIN14P19, RP11-848P1.9, PRPF18, ZNF701, ADCY10P1, SPPL2A, DNAJB14, NPM1P37, RAD17, ZNF596, ZNF615, RAD50, MRPS31P4, NDUFV2P1, ZNF549, ZDHHC20, DUSP19, CBR4, DDIT4L,
RP11-255H23.2, ZNF721, CPEB2, NAF1, ZNF267, TM4SF18, TTBK2, ZBED5, GLUD2, ZNF812P, MOB1A, MMAA, AC008914.1, ZNF28, MIER3, RP11-308D16.2, ZFP30, FAM149B1, SUZ12P1, PRKRA, TMEM128, ZNF649, RP11-606M12.1, BEND3, ABRAXAS1,
CASP8AP2, SLC38A6, RP5-1021I20.4, FSD2, ANKEF1, ZNF675, UMAD1, ADO, CTC-459F4.6, EYA1, ZNF613, G2E3, ORC2, MFAP3, INO80D, RPS3AP46, LRRC7, NPM1P26, ZNF566, LHX4, NSUN6, TMEM209, CTD-2331H12.8, CBLL1, PIP4P2,
LRRC8B, ZNF92, HNRNPU, API5, MED6, FOXD4L5, SYNJ2BP, TAOK1, PDE6C, ZNF595, PFN1P2, SNAPC1, WEE2, ERI1, ATP5F1AP10, TPTE, RAB18, CCDC144NL, RP11-815J4.6, RASGRP1, ZKSCAN7, SLFN12, PEX1, MTRF1L, RXYLT1,
RRN3P1, FAM220A, DIRC3, NDUFAF4P3, SRD5A2, FAM153A, ZNF605, ZNF41, AC007875.2, RPS6KB1, CCDC91, RBM12B, ANKRD18DP, SASS6, YAP1, L3HYPDH, SNX18P3, ARHGAP11B, BRMS1L, HLA-L, ADSS2, TAC4, P2RY1, AKTIP, CC2D2B,
SLC30A5, JRKL, LRRC37BP1, RP11-526D8.11, DNAJC27, ADAM20P1, ZNF470, NOL10, LMLN, CSNK1A1, TAS2R20, KLHL42, NANP, ZNF823, RP11-488L18.4, CD96, OR8B5P, EPB41L5, DCD, CTC-471F3.5, APIP, RP11-611L7.2, ZNF717, SLCO5A1, ZNF43,
ZRANB2, RPRD1A, NPIPB9, CLCA3P, PAXBP1, ZNF736, PHF6, NARS2, RP11-271K11.5, CHSY3, RGPD2, RP11-295H24.3, CFAP44, ZNF780B, TMEM62, GTF2IP14, PPP4R2, ANKRD20A19P, SLC22A16, ZNF107, ZNF670, ZNF813, ZNF493, INMT-MINDY4, KLRK1
